GO term: monoatomic ion channel activity
Species: Dictyostelium discoideum
Database: Gene Ontology annotations
Description: Enables the facilitated diffusion of a monoatomic ion (by an energy-independent process) by passage through a transmembrane aqueous pore or channel without evidence for a carrier-mediated mechanism. May be either selective (it enables passage of a specific ion only) or non-selective (it enables passage of two or more ions of same charge but different size).
Identifier: GO:0005216
Parent terms: is a monoatomic ion transmembrane transporter activity; is a channel activity
Child terms with annotated genes: voltage-gated monoatomic ion channel activity (4); monoatomic anion channel activity (8); monoatomic cation channel activity (31); mechanosensitive monoatomic ion channel activity (2); ligand-gated monoatomic ion channel activity (14)
Aspect: molecular function
Evidence codes: IEA electronic annotation

Genes annotated directly (3):
- DDB_G0289105 (two-pore calcium channel protein 2): enables, IEA
- DDB_G0275169 (hypothetical protein): enables, IEA
- DDB_G0284893 (hypothetical protein): enables, IEA

Further genes annotated to more specific terms (38):
atp1, atp5b, atp5C1, atp5D, atp5e, atp5O, atp6, clcA, clcB, clcC, clcD, clcE, clcF, DDB_G0269864, DDB_G0270160, DDB_G0272220, DDB_G0272999, DDB_G0275951, DDB_G0277253, DDB_G0281489, DDB_G0282801, DDB_G0282971, DDB_G0285587, DDB_G0286429, DDB_G0287617,
DDB_G0290313, DDB_G0291275, DDB_G0292478, iplA, kcnma1, orfR1062, p2xA, p2xB, p2xC, p2xD, p2xE, porA, potA
